Transcription factor: TCF21 (transcription factor 21)
Species: Homo sapiens
Database: ChEA3 tissue library, cervix
Content: genes co-expressed with the factor in samples of this tissue

Co-expressed genes (300):
TIMP2, RBMXP4, KCND2, BRINP1, CCDC178, SPHKAP, TMOD1, PTGDR, ZNF521, PCDHGA12, CDO1, HEPH, PTN, DIXDC1, ASTN1, NLGN1, RP11-703I16.3, MMP2, CTSO, LUM, STON1, DOK5, SELENOP, PCDH18, TCEAL7,
CTSK, TMEM200A, CNRIP1, SGIP1, OLFML3, FAP, RECK, RSPO1, VAT1L, PROS1, PCDHGB7, FAM131B, PAMR1, TMEM35A, TMEM215, CTHRC1, HSPB2-C11orf52, TMEM132D, PKIG, HSD17B14, RP11-798K23.5, SPON2, MTCL3, STMN2, EFEMP2,
DCN, CCL11, MFAP4, GNA14, GOLGA6L5P, HOXD12, MAP1A, RP13-565O16.2, KANK2, EMILIN1, ZNF502, TCEAL2, C1S, COL14A1, MGP, LOC100421166, LRRC17, PBXIP1, EDA2R, BCL2L10, PCDHA6, KRTAP1-5, PCDHB5, FAM162B, NDN,
ZNF454, DPP4, XG, NAP1L3, CALD1, LRCH2, CLIP3, COL24A1, METTL24, LHFPL3, TMEM252, ST8SIA2, WNT2, TBC1D3E, PCDHGB4, LOX, CEMIP, CRACD, ANGPTL2, RXFP1, LL0XNC01-240C2.1, MEX3B, NPR2, PCDHB3, TMEM204,
ZCCHC14, ADGRL4, LRFN5, SPOCK1, ACSS3, PAM, PTGFR, PRRX1, FRZB, PLPP4, MDK, KCNK2, CASP12, HPSE2, CPXM1, PDZRN3, PCDHGB2, HYDIN2, HSPB6, PCDHGA11, NEFM, PALLD, PCDHGA3, DCAF12L2, MXRA8,
AKAP19, ABCA6, RNF144A, GNG8, MITF, CATSPERT, CNTNAP3P1, CORO2B, RAB9B, FYCO1, HOXA13, FIBIN, PNMA8B, APPL2, POMC, MSTN, PURG, C8orf48, OR13E1P, SFRP1, PCDHA3, MIMS2, GPNMB, BACE1, SNAP91,
SERPING1, MYZAP, GRIA3, ZMAT4, BEND6, EPS8, HSPB2, ALDH1A2, HOXD13, GTF2A1L, NR2F2, ADCY8, COL21A1, MAGED4, PCDHGA4, CTSF, TENM4, PRSS35, PARVA, SNX9, PTGES3P1, ISLR, PMEL, PCDHA7, CYBRD1,
MAGEH1, USP9YP21, TMSB15A, LRRN1, FBLN1, SSC5D, RP5-981L23.2, MAGED4B, ALDH1A1, TRPA1, PDGFD, H2BW2, IL33, MRAS, ADAM33, COL6A3, C1QTNF5, MFAP5, C1R, OLFML1, ZEB1, WT1, ARHGAP24, THY1, SERPINF1,
ATP5PBP5, SAP30L, RSPO2, PKD2, SRPX2, AEBP1, RAB13, FNDC4, SULF1, MOXD1, GPC6, CDH11, COL1A2, SGCD, SLC40A1, FAM114A1, MAPK10, DDAH2, PCDHA2, LRRN4CL, PDGFRA, MEGF10, GTF2IP4, RP11-578F21.10, ABCA9,
PCDHGA2, TMEFF1, CHRM2, POSTN, GPRASP2, FMOD, NIPAL2, LRRC66, RND3, UBE2D3P3, THBS2, VIM, CD99, RP11-137N23.1, GREM1, FBLN5, C14orf132, CLDN23, PRR16, VAT1, BFSP1, RASL12, SERP2, CDH13, PLEKHA4,
NR0B1, CHRM4, FAM20A, SLC2A10, ITM2B, CLIP2, AMOT, GSTA4, PCDHB7, SPATA18, ANTXR1, BEX4, PCDH10, CNTN6, TEK, CDK19, XPNPEP2, TEAD2, RCAN2, DNAI3, SNCAIP, PCDHB4, CYS1, MMP3, COL6A2,
EVA1B, RET, FGF7, MAN1A1, RANBP10, KCNT2, TMEM150C, ADAMTS7, UBL3, CXCL12, IL17RD, LCNL1, SALL1, DACH1, CYP39A1, PLXDC2, TPST1, COL6A1, PCDHGB3, LTBP2, ECM1, ZNF804A, F2R, ANK2, MAGEL2
